# Diabetic Embryopathy

Organism: Rattus norvegicus
Source: Rat Genome Database disease ontology annotations
Evidence codes: ISO sequence orthology

Pathophysiological condition(s) of the fetus in the uterus, as a result of maternal diabetes.

Genes annotated directly (1):
- Fadd (Fas associated via death domain): ISO PMID:26419589

Identifier: DOID:9009219
Parent terms: is a Fetal Diseases; is a Diabetes Complications; is a Pregnancy Complications
